# SETDB1

Organism: Homo sapiens
Source: miEAA, miRTarBase mature

microRNAs (23):
- hsa-let-7c-5p
- hsa-miR-1260b
- hsa-miR-1296-5p
- hsa-miR-152-3p
- hsa-miR-2909
- hsa-miR-296-3p
- hsa-miR-29a-3p
- hsa-miR-324-3p
- hsa-miR-3689d
- hsa-miR-4286
- hsa-miR-4434
- hsa-miR-4443
- hsa-miR-4512
- hsa-miR-4516
- hsa-miR-4531
- hsa-miR-5703
- hsa-miR-6134
- hsa-miR-6515-5p
- hsa-miR-6851-5p
- hsa-miR-6880-5p
- hsa-miR-6895-5p
- hsa-miR-7160-3p
- hsa-miR-92a-3p
